Organism: Mus musculus
Source: miEAA, miRTarBase mature

microRNAs (17):
- mmu-miR-297a-5p
- mmu-miR-297b-3p
- mmu-miR-297b-5p
- mmu-miR-297c-5p
- mmu-miR-329-3p
- mmu-miR-362-3p
- mmu-miR-378a-3p
- mmu-miR-466a-3p
- mmu-miR-466d-3p
- mmu-miR-466e-3p
- mmu-miR-466f-3p
- mmu-miR-466i-3p
- mmu-miR-466n-3p
- mmu-miR-467f
- mmu-miR-467g
- mmu-miR-669f-3p
- mmu-miR-669m-3p

microRNA set: Nrf1
